# positive regulation of microtubule nucleation

Organism: Homo sapiens
Source: miEAA, miRPathDB GO Biological process mature

microRNAs (7):
- hsa-miR-212-3p
- hsa-miR-34a-5p
- hsa-miR-361-5p
- hsa-miR-331-3p
- hsa-miR-1296-5p
- hsa-miR-181c-5p
- hsa-miR-425-3p
